MRPL23 (Saccharomyces cerevisiae): relations recorded in curated interaction databases

MRPL23 interacts with ACO1 (IntAct) [PMID 22034500]; ADH2 (IntAct) [PMID 22034500]; ADH3 (IntAct) [PMID 22034500]; BAT1 (IntAct) [PMID 22034500]; BAT2 (IntAct) [PMID 22034500]; CCR4 (BioGRID) [PMID 29158339]; ENO1 (IntAct) [PMID 22034500]; FAS1 (IntAct) [PMID 16429126]; HEM1 (IntAct) [PMID 22034500]; IDH1 (IntAct) [PMID 22034500]; IDH2 (IntAct) [PMID 22034500]; LEU1 (IntAct) [PMID 22034500]; MDH1 (IntAct) [PMID 22034500]; MRM1 (IntAct) [PMID 16429126, 22034500]; MRP1 (IntAct) [PMID 22034500]; MRPL1 (IntAct) [PMID 16429126]; MRPL10 (IntAct/BioGRID) [PMID 11805826, 16429126, 24675956]; MRPL13 (IntAct) [PMID 16429126, 24675956]; MRPL15 (IntAct) [PMID 16429126, 22034500, 24675956]; MRPL16 (IntAct/BioGRID) [PMID 11805826, 16429126, 24675956]; MRPL17 (IntAct) [PMID 16429126, 22034500, 24675956]; MRPL20 (IntAct) [PMID 16429126, 24675956]; MRPL22 (IntAct) [PMID 16429126, 24675956]; MRPL24 (IntAct) [PMID 16429126, 24675956]; MRPL27 (IntAct) [PMID 16429126, 24675956].
MRPL23 interacts with MRPL28 (IntAct) [PMID 16429126, 22034500, 24675956]; MRPL3 (IntAct) [PMID 16429126, 22034500, 24675956]; MRPL32 (IntAct) [PMID 24675956]; MRPL33 (IntAct) [PMID 24675956]; MRPL35 (IntAct) [PMID 16429126, 22034500, 24675956]; MRPL36 (IntAct) [PMID 16429126, 24675956]; MRPL38 (IntAct) [PMID 24675956]; MRPL39 (IntAct) [PMID 16429126, 24675956]; MRPL4 (IntAct) [PMID 16429126, 24675956]; MRPL40 (IntAct) [PMID 24675956]; MRPL44 (IntAct) [PMID 16429126]; MRPL49 (IntAct) [PMID 22034500, 24675956]; MRPL50 (IntAct) [PMID 24675956]; MRPL51 (IntAct) [PMID 16429126, 22034500, 24675956]; MRPL9 (IntAct/BioGRID) [PMID 16429126, 24675956]; MRPS35 (IntAct) [PMID 22034500]; MRPS9 (IntAct) [PMID 22034500]; NAB2 (BioGRID) [PMID 19840948]; ORC1 (BioGRID) [PMID 20595233]; PGK1 (IntAct) [PMID 22034500]; PWP1 (IntAct) [PMID 16429126]; RPL13A (IntAct) [PMID 22034500]; RPL32 (IntAct) [PMID 22034500]; RPS5 (IntAct) [PMID 22034500]; RRP12 (IntAct) [PMID 16429126].
MRPL23 interacts with SDH1 (IntAct) [PMID 22034500]; SHQ1 (IntAct) [PMID 16429126]; SSA2 (IntAct) [PMID 19536198, 22034500]; TIF1 (IntAct) [PMID 22034500]; TPI1 (IntAct) [PMID 22034500]; TPS2 (IntAct) [PMID 16429126]; TYW1 (IntAct) [PMID 16429126]; USO1 (IntAct) [PMID 16429126]; UTP20 (IntAct) [PMID 16429126]; VAC14 (IntAct) [PMID 16429126]; XRN1 (IntAct) [PMID 16429126].
MRPL23 is in a complex with MRPL1 (IntAct) [PMID 14681455, 25609543, 28154081]; MRPL10 (IntAct) [PMID 14681455, 25609543, 28154081]; MRPL11 (IntAct) [PMID 14681455, 25609543, 28154081]; MRPL13 (IntAct) [PMID 14681455, 25609543, 28154081]; MRPL15 (IntAct) [PMID 14681455, 25609543, 28154081]; MRPL16 (IntAct) [PMID 14681455, 25609543, 28154081]; MRPL17 (IntAct) [PMID 14681455, 25609543, 28154081]; MRPL19 (IntAct) [PMID 14681455, 25609543, 28154081]; MRPL20 (IntAct) [PMID 14681455, 25609543, 28154081]; MRPL22 (IntAct) [PMID 14681455, 25609543, 28154081]; MRPL24 (IntAct) [PMID 14681455, 25609543, 28154081]; MRPL27 (IntAct) [PMID 14681455, 25609543, 28154081]; MRPL28 (IntAct) [PMID 14681455, 25609543, 28154081]; MRPL3 (IntAct) [PMID 14681455, 25609543, 28154081]; MRPL32 (IntAct) [PMID 14681455, 25609543, 28154081]; MRPL33 (IntAct) [PMID 14681455, 25609543, 28154081]; MRPL35 (IntAct) [PMID 14681455, 25609543, 28154081]; MRPL36 (IntAct) [PMID 14681455, 25609543, 28154081]; MRPL37 (IntAct) [PMID 14681455, 25609543, 28154081]; MRPL38 (IntAct) [PMID 14681455, 25609543, 28154081]; MRPL39 (IntAct) [PMID 14681455, 25609543, 28154081]; MRPL4 (IntAct) [PMID 14681455, 25609543, 28154081]; MRPL40 (IntAct) [PMID 14681455, 25609543, 28154081]; MRPL44 (IntAct) [PMID 14681455, 25609543, 28154081]; MRPL49 (IntAct) [PMID 14681455, 25609543, 28154081].
MRPL23 is in a complex with MRPL50 (IntAct) [PMID 14681455, 25609543, 28154081]; MRPL51 (IntAct) [PMID 14681455, 25609543, 28154081]; MRPL9 (IntAct) [PMID 14681455, 25609543, 28154081].